Organism: Homo sapiens
Source: Harmonizome dataset GeneRIF Biological Term Annotations
Set type: biological term
Association: gene-biological term associations from literature-supported statements describing functions of genes
Measurement: association by literature curation

Genes (15):
- ALAD (aminolevulinate dehydratase)
- CDH13 (cadherin 13)
- FECH (ferrochelatase)
- ALAS2 (5'-aminolevulinate synthase 2)
- ALAS1 (5'-aminolevulinate synthase 1)
- NR1D2 (nuclear receptor subfamily 1 group D member 2)
- ABCG2 (ATP binding cassette subfamily G member 2 (JR blood group))
- TP53 (tumor protein p53)
- NFE2L2 (NFE2 like bZIP transcription factor 2)
- KLF1 (KLF transcription factor 1)
- ALB (albumin)
- HMOX1 (heme oxygenase 1)
- CCND1 (cyclin D1)
- BACH1 (BTB domain and CNC homolog 1)
- FHIT (fragile histidine triad diadenosine triphosphatase)

Gene set: protoporphyrin
